GO term: peptidase inhibitor activity
Species: Dictyostelium discoideum
Database: Gene Ontology annotations
Description: Binds to and stops, prevents or reduces the activity of a peptidase, any enzyme that catalyzes the hydrolysis peptide bonds.
Identifier: GO:0030414
Parent terms: is a enzyme inhibitor activity; is a peptidase regulator activity
Child terms with annotated genes: endopeptidase inhibitor activity (9)
Aspect: molecular function
Evidence codes: IEA electronic annotation

Genes annotated directly (1):
- DDB_G0274699 (hypothetical protein): enables, IEA

Further genes annotated to more specific terms (9):
- cpiA (cystatin A1)
- cpiB (cystatin A2)
- cpiC (cystatin A3)
- cpras2 (Ras GTPase domain-containing protein)
- DDB_G0269462 (ubiquitin domain-containing protein)
- DDB_G0284479 (hypothetical protein)
- DDB_G0284549 (rare lipoprotein A domain-containing protein)
- DDB_G0287873 (hypothetical protein)
- psmF1 (proteasome inhibitor PI31 subunit)
